Disease: obstructive lung disease
Species: Xenopus laevis
Database: Alliance of Genome Resources disease annotations
Description: A lung disease that is characterized by narrowing of pulmonary airways.
Identifier: DOID:2320
Synonyms: obstructive lung diseases; obstructive pulmonary disease; obstructive pulmonary diseases; respiratory airway obstruction
Parent terms: is a lung disease
Child terms with annotated genes: asthma (366); chronic obstructive pulmonary disease (237)
Further genes annotated only to more specific terms: 450
Evidence codes: IEA electronic annotation

Associated genes (4):
- mmp1.S (matrix metallopeptidase 1 S homeolog): implicated via orthology, IEA based on MMP1 (Hsa)
- a2m.S (alpha-2-macroglobulin S homeolog): implicated via orthology, IEA based on A2M (Hsa)
- cdhr3.L (cadherin related family member 3 L homeolog): implicated via orthology, IEA based on CDHR3 (Hsa)
- mmp1.L (matrix metallopeptidase 1 L homeolog): implicated via orthology, IEA based on MMP1 (Hsa)
